Pathway: Receptor Mediated Mitophagy
Species: Rattus norvegicus
Database: Reactome, Enrichment Map gene sets
Identifier: R-RNO-8934903.1
Note: members projected from human orthologs

Genes (11):
Pgam5, Src, Csnk2a2, Map1lc3a, Atg5, Csnk2b, Fundc1, Csnk2a1, Atg12, Map1lc3b, Ulk1
